Organism: Homo sapiens
Source: CellMarker 2.0
Tissue: Brain
Condition: normal

Marker genes (10):
- SLC1A3 (solute carrier family 1 member 3): experiment (PMID 32632204)
- HOPX (HOP homeobox): experiment (PMID 33657375, 35210419)
- SOX9 (SRY-box transcription factor 9): experiment (PMID 32632204)
- GLI3 (GLI family zinc finger 3): experiment (PMID 32632204, 32788587)
- PAX6 (paired box 6): experiment (PMID 30799279, 32788587)
- VIM (vimentin): experiment (PMID 32788587)
- NES (nestin): experiment (PMID 33723434)
- SOX2 (SRY-box transcription factor 2): experiment (PMID 32632204, 32788587); review (PMID 33888112)
- HES1 (hes family bHLH transcription factor 1): experiment (PMID 32632204)
- FAM107A (family with sequence similarity 107 member A): experiment (PMID 35289477)

Cell type: Radial glial cell, Brain
Cell Ontology: CL:0000681
Papers: hESC-Derived Thalamic Organoids Form Reciprocal Projections When Fused with Cortical Organoids. Cell stem cell 2019 (PMID 30799279) | Loss of function of the mitochondrial peptidase PITRM1 induces proteotoxic stress and Alzheimer's disease-like pathology in human cerebral organoids. Molecular psychiatry 2020 (PMID 32632204) | Loss of NARS1 impairs progenitor proliferation in cortical brain organoids and leads to microcephaly. Nature communications 2020 (PMID 32788587) | Heterogeneity of glial progenitor cells during the neurogenesis-to-gliogenesis switch in the developing human cerebral cortex. Cell reports 2021 (PMID 33657375) | Single-cell atlas of early human brain development highlights heterogeneity of human neuroepithelial cells and early radial glia. Nature neuroscience 2021 (PMID 33723434) | Applications of brain organoids in neurodevelopment and neurological diseases. Journal of biomedical science 2021 (PMID 33888112) | Single-cell profiling of human subventricular zone progenitors identifies SFRP1 as a target to re-activate progenitors. Nature communications 2022 (PMID 35210419) | Human cerebral organoids reveal progenitor pathology in EML1-linked cortical malformation. EMBO reports 2022 (PMID 35289477)
